TG(18:2(9Z,12Z)/14:1(9Z)/18:3(9Z,12Z,15Z))
Homo sapiens, Harmonizome dataset HMDB Metabolites of Enzymes

Link: http://www.hmdb.ca/metabolites/HMDB52509
Set type: metabolite
Association: protein-metabolite associations by manual literature curation
Measurement: association by literature curation

Genes (34):
- APOA1 (apolipoprotein A1)
- APOA4 (apolipoprotein A4)
- APOA5 (apolipoprotein A5)
- APOB (apolipoprotein B)
- APOC3 (apolipoprotein C3)
- APOE (apolipoprotein E)
- CD36 (CD36 molecule (CD36 blood group))
- CEL (carboxyl ester lipase)
- CES1 (carboxylesterase 1)
- CETP (cholesteryl ester transfer protein)
- CPT1A (carnitine palmitoyltransferase 1A)
- CPT1B (carnitine palmitoyltransferase 1B)
- CPT2 (carnitine palmitoyltransferase 2)
- DGAT1 (diacylglycerol O-acyltransferase 1)
- DGAT2 (diacylglycerol O-acyltransferase 2)
- LIPA (lipase A, lysosomal acid type)
- LIPC (lipase C, hepatic type)
- LIPE (lipase E, hormone sensitive type)
- LIPF (lipase F, gastric type)
- LIPG (lipase G, endothelial type)
- LPL (lipoprotein lipase)
- MGLL (monoglyceride lipase)
- MOGAT1 (monoacylglycerol O-acyltransferase 1)
- MOGAT2 (monoacylglycerol O-acyltransferase 2)
- MOGAT3 (monoacylglycerol O-acyltransferase 3)
- MTTP (microsomal triglyceride transfer protein)
- P4HB (prolyl 4-hydroxylase subunit beta)
- PLB1 (phospholipase B1)
- PNLIP (pancreatic lipase)
- PNLIPRP1 (pancreatic lipase related protein 1)
- PNLIPRP2 (pancreatic lipase related protein 2 (gene/pseudogene))
- PNPLA3 (patatin like domain 3, 1-acylglycerol-3-phosphate O-acyltransferase)
- PNPLA4 (patatin like domain 4, phospholipase and triacylglycerol lipase)
- SLC27A1 (solute carrier family 27 member 1)
